RP11-460C6.1
Homo sapiens, miEAA, NPInter precursor

microRNAs (2):
hsa-mir-194-2 hsa-mir-216b
